Organism: Danio rerio
Source: FishEnrichr library GO Molecular Function 2018
Set type: genes annotated to a Gene Ontology molecular function

Genes (13):
- si:ch1073-100f3
- si:ch211-117c9
- slc25a10b (solute carrier family 25 member 10b)
- slc25a14 (solute carrier family 25 member 14)
- slc26a1 (solute carrier family 26 member 1)
- slc26a10 (solute carrier family 26 member 10)
- slc26a11 (solute carrier family 26 member 11)
- slc26a2 (solute carrier family 26 member 2)
- slc26a3.1 (solute carrier family 26 member 3)
- slc26a4 (solute carrier family 26 member 4)
- slc26a5 (solute carrier family 26 member 5)
- slc26a6.1 (solute carrier family 26 member 6, tandem duplicate 1)
- slc26a6l1 (solute carrier family 26 member 6, like 1)

Set: sulfate transmembrane transporter activity (GO:0015116)
